Organism: Homo sapiens
Source: ChEA3 tissue library, adipose
Content: genes co-expressed with the factor in samples of this tissue

Co-expressed genes (300):
DDX5, HNRNPA3, DDX3X, HNRNPK, MSL2, HNRNPA1L2, FASLG, BET1P1, TUBB8, EIF4G2, RP11-51O6.1, PON1, SUMO1P1, RAB6C, VDAC2P2, RPL29P24, FLT1P1, TOMM20P2, DNAI2, CRIP3, RP11-343B5.1, HNRNPA2B1, RP11-458F8.3, RPL31P11, COX5BP1,
AC114755.4, AC108039.1, RP11-356M20.1, FOXJ1, RP11-229A12.2, AC104076.2, RP11-543B16.2, UBE2D3, EEF1A1P10, RP11-389O22.4, RP11-313E4.1, RP11-272G22.2, BTF3P7, RPS4XP19, RPL36AP6, RP3-406A7.3, CTD-2061E19.1, RP11-265B8.5, CYCSP52, RP11-204K16.1, RP3-406A7.1, RPSAP28, CTC-398G3.2, RPL17P51, RP11-440K22.1,
RP11-329A14.2, TUBA4A, AF131215.1, RP11-126D17.1, RP1-22N22.1, CYCSP33, RP11-104D3.2, RPS4XP21, RPS8P3, RPS8P6, BTF3P4, RPL12P21, CTB-85P21.1, H3P38, RP11-215P8.1, DYNLL1P3, AC010492.2, RP11-147K6.2, RP11-214N15.5, RP11-829H16.2, CTD-2122P11.1, RP11-379K17.5, CTBP2P7, RANP5, AC006445.6,
RPL21P13, RP11-567G24.1, RPSAP11, RPL10L, RP11-77I22.4, RP11-538P18.1, EEF1A1P17, LA16C-3G11.7, ATP5F1BP1, KRT19P1, RPS19P1, ATP5F1AP7, DDX6P1, RANP6, ATP5MC2P1, SP3P, RPS23P7, EIF5AP4, PKMP4, EXOC5P1, RP1-136J15.5, AC099535.4, KRT8P5, RP11-30M20.1, RP1-182O16.1,
RPL7AP38, RPL7P5, ATP6V1E1P1, RP11-347C18.1, RP11-369G6.2, RPSAP25, RPL34P33, HSPD1P8, SUCLA2P3, TUBB8P9, EEF1B2P2, AC017079.3, NPM1P43, RP11-460I13.6, RPS15AP9, RPS15AP25, RP11-543E8.2, RPS7P6, RP11-286H14.4, RP13-75G22.1, RP11-347H15.2, RP11-759L5.2, VPS35P1, PROS2P, RP11-77P16.1,
RP11-109P14.8, AC068137.13, RP4-803A2.1, RPSAP23, CYCSP48, KRT18P43, RP3-417G15.1, BTF3L4P3, RP11-641C17.1, PGAM1P2, IGBP1P4, SETP1, SLC25A5P5, RPL21P6, MEF2A, CTC-448F2.3, PA2G4P2, BTF3L4P1, RPL7AP60, AGER, TCEA1P3, HNRNPKP1, AC125238.2, CCT4P1, RPSAP31,
RP5-1158E12.2, YWHAEP5, MYL6P2, RP11-307I14.2, RPS17P2, TECRP2, AC092573.2, AC009413.2, RHBDF1P1, RBMXP1, RP11-388B24.4, RP11-452K20.1, AC026271.5, SEPTIN7P8, RPS4XP10, HNRNPA3P2, ARL6IP1P1, TUBB4BP7, PSMC1P11, RP11-490K7.1, RP1-146I3.1, RP11-166J22.1, RP11-138H8.4, UBBP4, SEC14L3,
RP11-305L7.5, RP11-296A18.5, AC004854.5, RP11-429H5.1, DCAF8L2, AC079305.5, NONOP2, RP4-570O12.2, DHX9P1, CTD-2501O3.2, RPLP0P11, PIN4P1, SBF1P1, RPL4P4, RP4-580O19.2, HMGN2P40, SLC25A5P8, RPL12P4, EEF1A1P15, MEMO1P3, HNRNPA1P18, COP1P1, RPL4P3, RP11-481K9.4, NPM1P49,
RPL18P13, CTD-2102P23.1, GS1-590J6.2, SLC31A1P1, AC092569.2, RP13-93L13.2, PMPCAP1, RPL24P4, YWHAQP7, ENTR1P2, PKLR, SEPTIN7P7, YWHABP1, EIF4A1P6, TBCAP1, HLA-G, RPL7L1P12, AC016716.1, EEF1A1P7, CTAGE10P, EIF3LP3, RPS3AP22, RPL36AP21, SUMO4, GAPDHP29,
RP4-775C13.1, BRD7P5, RPS4XP17, RP6-218J18.2, SERBP1P3, BIRC8, SFTA3, PGK1P2, ZFAND6P1, NPM1P52, RP11-446E9.1, AC091654.7, RP11-643G16.3, UBBP1, HNRNPH1P2, TUBB8P6, RPL10P1, EEF1A1P38, RP11-804H8.5, RP11-28P17.3, CDC42P5, FOXA1, MSNP1, VDAC1P5, TUBB1P1,
CSNK1A1L, TBPL2, PPP1R14BP2, RPL5P29, PA2G4P1, RANP8, VTI1BP3, CCT5P2, RP11-164H5.1, AC009502.1, HLA-DRB8, RP5-854E16.2, EEF1A1P29, RPL17P20, RP11-447H19.1, PABPC1P10, TCP1P1, RP3-510O8.3, TUBB4BP2, CTD-2200P10.1, EIF5P1, SNX6P1, EIF5AP2, AC016712.2, RP11-44N17.1,
RP11-367J7.4, KB-1205A7.1, TUBAP2, RP11-30K9.7, PSMD8P1, RP11-676M6.1, HMGB1P12, CALM2P3, RP11-730G20.2, RP5-836E8.1, VTI1BP1, ACTN4P1, OLA1P1, EEF1GP3, RNF5P1, RP3-486I3.4, RP11-154D3.1, RP11-666O2.5, USP12PY, SRP72P1, CTNNA1P1, CNOT7P1, VDAC1P11, HNRNPA1P64, AFG3L2P1

Transcription factor: ZBTB18 (zinc finger and BTB domain containing 18)
